ATP hydrolysis coupled proton transport (GO:0015991)
Drosophila melanogaster, FlyEnrichr library GO Biological Process 2018

Set type: genes annotated to a Gene Ontology biological process

Genes (30):
Atpalpha JYalpha Vha100-1 Vha100-2 Vha100-3 Vha100-4 Vha100-5 Vha13 Vha14-1 Vha14-2 Vha16-1 Vha16-2 Vha16-3 Vha16-4 Vha16-5 Vha26 Vha36-1 Vha36-2 Vha36-3 Vha44 Vha55 Vha68-2 Vha68-3 VhaAC39-1 VhaAC39-2
VhaAC45 VhaM9 VhaPPA1-1 VhaPPA1-2 VhaSFD
